Gene list: autonomic nervous system
Species: Homo sapiens
Database: Harmonizome dataset TISSUES Experimental Tissue Protein Expression Evidence Scores
Description: The enteric, parasympathetic, and sympathetic nervous systems taken together. Generally speaking, the autonomic nervous system regulates the internal environment during both peaceful activity and physical or emotional stress. Autonomic activity is controlled and integrated by the central nervous system, especially the hypothalamus and the solitary nucleus, which receive information relayed from VISCERAL AFFERENTS; these and related central and sensory structures are sometimes (but not here) considered to be part of the autonomic nervous system itself. (BRENDA Tissue and Enzyme Source Ontology, BTO_0002507)
Set type: tissue
Association: protein-tissue associations by integrating evidence from experimental studies
Measurement: association by data aggregation

Genes (10):
RPL37A, TMSB4XP8, VIM, RPS18, RPL41, UBC, APOD, S100A10, TMSB4X, TPT1
